LZIC
Homo sapiens, miEAA, NPInter mature

microRNAs (4):
hsa-miR-4458, hsa-miR-4500, hsa-miR-455-3p, hsa-miR-98-5p
